Organism: Xenopus laevis
Source: Gene Ontology annotations
Aspect: cellular component
Evidence codes: IEA electronic annotation; ISS sequence or structural similarity

Genes annotated directly (3):
- rsph9.L: part of, IEA
- ropn1l.L (rhophilin associated tail protein 1-like L homeolog): part of, ISS
- rsph6a.L: part of, IEA

GO term: radial spoke
Protein complex that links the outer microtubule doublet of a 9+2 type ciliary or flagellar axoneme with the sheath that surrounds the central pair of microtubules. Composed of a stalk that attaches to each doublet microtubule and a globular structure (spoke head) that projects toward the central pair of microtubules.
Identifier: GO:0001534
Parent terms: is a protein-containing complex; part of axoneme
